CD14
Homo sapiens, Harmonizome dataset MSigDB Cancer Gene Co-expression Modules

CD14 molecule. The protein encoded by this gene is a surface antigen that is preferentially expressed on monocytes/macrophages. It cooperates with other proteins to mediate the innate immune response to bacterial lipopolysaccharide. Alternative splicing results in multiple transcript variants encoding the same protein. [provided by RefSeq, Mar 2010] (NCBI Entrez Gene Database, 929)

Link: http://www.broadinstitute.org/gsea/msigdb/cards/GNF2_CD14
Set type: co-expressed gene
Association: gene-gene associations by co-expression of genes across collections of microarray samples
Measurement: gene expression by microarray or RNA-seq

Genes (35):
AP1S2, CD14, CD1D, CD302, CD33, CD93, CFP, CTSS, DUSP1, FCN1, FGL2, HCK, HK3, IFI30, LILRA1, LILRA3, LILRB2, LILRB3, MAFB, MS4A6A, NOD2, PLBD1, PSAP, RGS2, RNF130,
SCO2, SLC7A7, STX11, SULT1A1, TBXAS1, TLR2, TNFAIP2, TYMP, TYROBP, VNN1
